# DG(18:3n3/0:0/22:6n3)

Organism: Homo sapiens
Source: Harmonizome dataset HMDB Metabolites of Enzymes
Set type: metabolite
Association: protein-metabolite associations by manual literature curation
Measurement: association by literature curation

Genes (108):
- KSR1 (kinase suppressor of ras 1)
- PLCH2 (phospholipase C eta 2)
- DGKK (diacylglycerol kinase kappa)
- PLCG2 (phospholipase C gamma 2)
- PNLIPRP3 (pancreatic lipase related protein 3)
- KSR2 (kinase suppressor of ras 2)
- DAGLA (diacylglycerol lipase alpha)
- PRKCD (protein kinase C delta)
- RAPGEF2 (Rap guanine nucleotide exchange factor 2)
- PRKD1 (protein kinase D1)
- PLCB1 (phospholipase C beta 1)
- DGAT1 (diacylglycerol O-acyltransferase 1)
- PLCB3 (phospholipase C beta 3)
- PLCE1 (phospholipase C epsilon 1)
- RASSF1 (Ras association domain family member 1)
- DGKG (diacylglycerol kinase gamma)
- UNC13B (unc-13 homolog B)
- UNC13A (unc-13 homolog A)
- SGMS2 (sphingomyelin synthase 2)
- ARHGAP45 (Rho GTPase activating protein 45)
- PRKCH (protein kinase C eta)
- CDC42BPA (CDC42 binding protein kinase alpha)
- GAL3ST1 (galactose-3-O-sulfotransferase 1)
- CDC42BPG (CDC42 binding protein kinase gamma)
- PLEKHM1 (pleckstrin homology and RUN domain containing M1)
- TNS2 (tensin 2)
- CDS1 (CDP-diacylglycerol synthase 1)
- MOGAT1 (monoacylglycerol O-acyltransferase 1)
- PLCD3 (phospholipase C delta 3)
- CDIPT (CDP-diacylglycerol--inositol 3-phosphatidyltransferase)
- SLC27A1 (solute carrier family 27 member 1)
- PITPNM1 (phosphatidylinositol transfer protein membrane associated 1)
- PNLIPRP2 (pancreatic lipase related protein 2 (gene/pseudogene))
- PNPLA4 (patatin like domain 4, phospholipase and triacylglycerol lipase)
- TRPC7 (transient receptor potential cation channel subfamily C member 7)
- DGKH (diacylglycerol kinase eta)
- DGKE (diacylglycerol kinase epsilon)
- PLPP1 (phospholipid phosphatase 1)
- VAV2 (vav guanine nucleotide exchange factor 2)
- RASGRP4 (RAS guanyl releasing protein 4)
- CHPT1 (choline phosphotransferase 1)
- GMIP (GEM interacting protein)
- PRKCG (protein kinase C gamma)
- PNLIP (pancreatic lipase)
- ARHGAP29 (Rho GTPase activating protein 29)
- LIPF (lipase F, gastric type)
- DGAT2 (diacylglycerol O-acyltransferase 2)
- VAV3 (vav guanine nucleotide exchange factor 3)
- PLCH1 (phospholipase C eta 1)
- PLPP3 (phospholipid phosphatase 3)
- PLEKHM3 (pleckstrin homology domain containing M3)
- PLCD1 (phospholipase C delta 1)
- PRKCB (protein kinase C beta)
- ARHGEF2 (Rho/Rac guanine nucleotide exchange factor 2)
- LIPC (lipase C, hepatic type)
- PCYT1A (phosphate cytidylyltransferase 1A, choline)
- RASGRP2 (RAS guanyl releasing protein 2)
- RAF1 (Raf-1 proto-oncogene, serine/threonine kinase)
- LPL (lipoprotein lipase)
- ARHGEF28 (Rho guanine nucleotide exchange factor 28)
- ROCK1 (Rho associated coiled-coil containing protein kinase 1)
- PNLIPRP1 (pancreatic lipase related protein 1)
- UNC13C (unc-13 homolog C)
- DGKQ (diacylglycerol kinase theta)
- CDC42BPB (CDC42 binding protein kinase beta)
- PRKCA (protein kinase C alpha)
- MOGAT3 (monoacylglycerol O-acyltransferase 3)
- AWAT1 (acyl-CoA wax alcohol acyltransferase 1)
- PRKCQ (protein kinase C theta)
- DAGLB (diacylglycerol lipase beta)
- PRKD2 (protein kinase D2)
- DGKD (diacylglycerol kinase delta)
- TRPC3 (transient receptor potential cation channel subfamily C member 3)
- MOGAT2 (monoacylglycerol O-acyltransferase 2)
- PNPLA2 (patatin like domain 2, triacylglycerol lipase)
- PLCG1 (phospholipase C gamma 1)
- ARAF (A-Raf proto-oncogene, serine/threonine kinase)
- PLCD4 (phospholipase C delta 4)
- LIPG (lipase G, endothelial type)
- PRKD3 (protein kinase D3)
- PNPLA3 (patatin like domain 3, 1-acylglycerol-3-phosphate O-acyltransferase)
- DGKB (diacylglycerol kinase beta)
- PLCZ1 (phospholipase C zeta 1)
- PLCB4 (phospholipase C beta 4)
- MYO9B (myosin IXB)
- PGS1 (phosphatidylglycerophosphate synthase 1)
- RASGRP1 (RAS guanyl releasing protein 1)
- ROCK2 (Rho associated coiled-coil containing protein kinase 2)
- PLPP2 (phospholipid phosphatase 2)
- DGKA (diacylglycerol kinase alpha)
- BRAF (B-Raf proto-oncogene, serine/threonine kinase)
- DGAT2L6 (diacylglycerol O-acyltransferase 2 like 6)
- SGMS1 (sphingomyelin synthase 1)
- CDS2 (CDP-diacylglycerol synthase 2)
- AWAT2 (acyl-CoA wax alcohol acyltransferase 2)
- CEL (carboxyl ester lipase)
- PRKCE (protein kinase C epsilon)
- PRKCI (protein kinase C iota)
- DGKI (diacylglycerol kinase iota)
- PRKCZ (protein kinase C zeta)
- PLCB2 (phospholipase C beta 2)
- CIT (citron rho-interacting serine/threonine kinase)
- AKAP13 (A-kinase anchoring protein 13)
- DEF8 (differentially expressed in FDCP 8 homolog)
- LIPE (lipase E, hormone sensitive type)
- STAC3 (SH3 and cysteine rich domain 3)
- AGK (acylglycerol kinase)
- TRPC6 (transient receptor potential cation channel subfamily C member 6)

Link: http://www.hmdb.ca/metabolites/HMDB56371
